# positive regulation of catalytic activity

Organism: Gallus gallus
Source: Gene Ontology annotations
Aspect: biological process
Evidence codes: ISS sequence or structural similarity

Any process that activates or increases the activity of an enzyme.

Genes annotated directly (1):
- PHACTR4 (phosphatase and actin regulator 4): involved in, ISS

Further genes annotated to more specific terms (16):
- BMI1 (BMI1 proto-oncogene, polycomb ring finger)
- CDC42 (cell division cycle 42)
- FZD4 (frizzled class receptor 4)
- GUCA1A (guanylate cyclase activator 1A)
- IHH (indian hedgehog)
- JAK2 (Janus kinase 2)
- NTRK1 (neurotrophic receptor tyrosine kinase 1)
- PARK7 (Parkinsonism associated deglycase)
- PTK2 (protein tyrosine kinase 2)
- SDC4 (syndecan 4)
- SHH (sonic hedgehog)
- STK11 (serine/threonine kinase 11)
- STRADA (STE20-related kinase adaptor alpha)
- TENM1 (teneurin transmembrane protein 1)
- TGFB2 (transforming growth factor beta 2)
- THY1 (Thy-1 cell surface antigen)

Identifier: GO:0043085
Synonyms: positive regulation of enzyme activity; up regulation of enzyme activity; up-regulation of enzyme activity; upregulation of enzyme activity
Parent terms: is a positive regulation of molecular function; is a regulation of catalytic activity
Child terms with annotated genes: positive regulation of cyclase activity (1); positive regulation of kinase activity (9); positive regulation of hydrolase activity (5); positive regulation of lyase activity (1); positive regulation of oxidoreductase activity (1); positive regulation of ubiquitin-protein transferase activity (1)
